multiple mitochondrial dysfunctions syndrome 2
Saccharomyces cerevisiae S288C, Alliance of Genome Resources disease annotations

A multiple mitochondrial dysfunctions syndrome that is characterized by increased serum glycine and lactate, developmental regression in infancy, an encephalopathic disease course with seizures, spasticity, loss of head control, and abnormal movement, and has material basis in autosomal recessive inheritance of homozygous mutation in the bolA family member 3 gene on chromosome 2p13.

Identifier: DOID:0080134
Synonyms: BOLA3 deficiency; MMDS2; multiple mitochondrial dysfunctions syndrome 2 with hyperglycinemia
Parent terms: is a autosomal recessive disease; is a multiple mitochondrial dysfunctions syndrome; is a glycine encephalopathy
Evidence codes: IEA electronic annotation

Associated genes (1):
- BOL3 (Bol3p): implicated via orthology, IEA based on BOLA3 (Hsa)
